IRS4 (Saccharomyces cerevisiae): relations recorded in curated interaction databases

IRS4 interacts with CCR4 (BioGRID) [PMID 29158339]; SSA2 (IntAct) [PMID 19536198].